# TG(24:1(15Z)/18:3(9Z,12Z,15Z)/20:2n6)

Organism: Homo sapiens
Source: Harmonizome dataset HMDB Metabolites of Enzymes
Set type: metabolite
Association: protein-metabolite associations by manual literature curation
Measurement: association by literature curation

Genes (34):
APOA1, APOA4, APOA5, APOB, APOC3, APOE, CD36, CEL, CES1, CETP, CPT1A, CPT1B, CPT2, DGAT1, DGAT2, LIPA, LIPC, LIPE, LIPF, LIPG, LPL, MGLL, MOGAT1, MOGAT2, MOGAT3,
MTTP, P4HB, PLB1, PNLIP, PNLIPRP1, PNLIPRP2, PNPLA3, PNPLA4, SLC27A1

Link: http://www.hmdb.ca/metabolites/HMDB52288
